Organism: Bos taurus
Source: Gene Ontology annotations
Aspect: biological process
Evidence codes: IBA biological aspect of ancestor; IEA electronic annotation

Genes annotated directly (1):
- PALM3 (paralemmin 3): involved in, IBA

Genes annotated directly: involved in, IEA (4):
IRAK3, PTPRC, SIGIRR, SORL1

Further genes annotated to more specific terms (33):
GPS2, SAMHD1, F6R8Z4, CYLD, OTUD4, MMP12, BIRC7, CSN2, ACKR5, METTL3, TAX1BP1, H2BC11, NR1H4, USP25, MUL1, STAT2, CCL5, RNF113A, DCST1, F2RL1, CNOT7, PARP14, YTHDF2, CACTIN, ADIPOQ,
IL1RN, OTOP1, SH2B3, NLRC5, ISG15, APOA1, NOL3, PTPN2

GO term: negative regulation of cytokine-mediated signaling pathway
Any process that stops, prevents, or reduces the frequency, rate or extent of the cytokine mediated signaling pathway.
Identifier: GO:0001960
Synonyms: down regulation of cytokine mediated signaling pathway; down-regulation of cytokine mediated signaling pathway; downregulation of cytokine mediated signaling pathway; negative regulation of cytokine and chemokine mediated signaling pathway; negative regulation of cytokine mediated signaling pathway; negative regulation of cytokine mediated signalling pathway
Parent terms: is a regulation of cytokine-mediated signaling pathway; is a negative regulation of signal transduction; is a negative regulation of response to cytokine stimulus
Regulates: negatively regulates cytokine-mediated signaling pathway
Child terms with annotated genes: negative regulation of tumor necrosis factor-mediated signaling pathway (11); negative regulation of type II interferon-mediated signaling pathway (3); negative regulation of type I interferon-mediated signaling pathway (12); negative regulation of chemokine-mediated signaling pathway (4); negative regulation of Kit signaling pathway (1); negative regulation of interleukin-2-mediated signaling pathway (1); negative regulation of interleukin-4-mediated signaling pathway (1); negative regulation of interleukin-17-mediated signaling pathway (1); negative regulation of interleukin-18-mediated signaling pathway (1); negative regulation of interleukin-1-mediated signaling pathway (4)
